# membrane raft organization (GO:0031579)

Organism: Rattus norvegicus
Source: miEAA, GO Annotations indirect mature

microRNAs (2):
- rno-miR-29a-3p
- rno-miR-9a-5p
